Kinase: MAPK9 (mitogen-activated protein kinase 9)
Species: Homo sapiens
Database: KEA3, PTMsigDB library
Content: substrates from PTMsigDB

Substrates (28):
PSEN1 APLP2 MYC TP53 NFATC4 CDC25C CDK4 MAPT MARCKS FOXO4 MAPKAPK5 SLC6A4 BID PDX1 BAZ1B NFATC3 ATF2 GORASP1 APP BCL2L1 JDP2 DCX RRN3 TOB1 CDKN1A
RXRA JUN MAPK8IP1
